regulation of cytoplasmic translational fidelity
Sus scrofa, Gene Ontology annotations

Any process that modulates the ability of the cytoplasmic translational apparatus to interpret the genetic code.

Identifier: GO:0140018
Parent terms: is a regulation of translational fidelity; is a regulation of cytoplasmic translational elongation
Aspect: biological process
Evidence codes: IEA electronic annotation

Genes annotated directly (1):
- AARS1 (alanyl-tRNA synthetase 1): involved in, IEA
